Organism: Homo sapiens
Source: Enrichr library DepMap WG CRISPR Screens Broad CellLines 2019
Set type: genes whose CRISPR knockout reduces the fitness of a cancer cell line
Resource: https://depmap.org/

Genes (420):
ABCG1 ACER3 ACLY ACTG1 ACTR5 ADAM11 ADAT3 ADSS2 AHCYL1 AIP ALG12 ALG8 AMD1 ANKRD11 ANKRD17 ANKRD52 ANKS3 AP1G2 APOC1 ARF1 ARMC5 ARMC6 ARPC2 ASB6 ASPM
ATG9A ATIC ATMIN ATP1B3 ATP5MC1 ATP5PF BAZ1B BAZ2A BCCIP BCL9L BET1 BLCAP BLTP2 BRD2 BRIP1 C16orf86 C16orf89 C19orf25 C1orf74 C8orf33 CA5A CAND1 CAPNS1 CARS2 CASKIN2
CCDC12 CCDC43 CCDC85B CCND3 CCP110 CD44 CDK4 CENPF CEP135 CEP152 CEP295 CEP68 CEP97 CFAP97D1 CHLSN CHTF18 CHTOP CIT CMIP COMMD2 COP1 COQ5 CORO6 CPAP CS
CSH2 CTDSPL2 CWC25 DARS2 DDA1 DDRGK1 DDX19B DERL2 DGCR6 DGCR6L DGCR8 DGKE DLG5 DLGAP5 DLX5 DNAJC21 DNM1 DPPA2 DROSHA DTX2 E2F1 E2F3 EFR3A EGFR EGLN1
EGLN2 EHBP1L1 EHMT1 ELMO2 ELOF1 ELOVL1 ELP4 EP300 EPC2 ERBB2 ESPN EXOC2 FADD FAM193B FAM219A FBXO47 FDX1 FOSL2 FOXE1 FPGS FTO FUT2 GAB2 GABPB1 GFPT1
GGT1 GLRX3 GNB2 GNPNAT1 GOLGA8R GPI GTF2F1 GTF2H2 H2BC3 H3-3B H3C1 HAP1 HERC2 HIF1AN HM13 HNRNPA2B1 HNRNPCL1 HNRNPF HNRNPUL2 HOXD11 HS6ST1 HSPA13 HSPB9 ILK INO80B
IPO5 IRF2BP2 ITGA3 IWS1 JUND KCTD10 KCTD5 KDSR KHDRBS1 KIDINS220 KIF18B KIF2C KLF16 KLF5 KLHDC8A KMT2A KMT2D KNTC1 KPNA6 KRTAP2-4 KRTAP21-1 KRTAP4-7 LCE1E LCMT1 LENG1
LGALS3BP LIMS1 LIN54 LINC02875 LLPH LMAN2 LRRC37A2 LST1 LTB4R LTB4R2 MAD2L1BP MAPKAP1 MAPRE1 MAZ MBTD1 MCRS1 MDM2 MECOM MED24 MED27 MEX3A MGAT1 MICOS13 MIEN1 MLX
MMP17 MMP25 MOK MPP3 MRPL24 MRPL51 MTRNR2L1 MYG1 MYO18A MZF1 MZT2A NAA40 NAGLU NCLN NCOA4 NCOA5 NDUFA5 NDUFB3 NDUFB9 NDUFC2 NDUFS1 NDUFS3 NIPBL NME2 NME6
NPIPB5 NUFIP1 NXT1 ODR4 OGDH OR4N2 OSBP PAICS PAK2 PALB2 PARD6G PARN PAX8 PCNT PCNX3 PDCL PDK2 PEX26 PEX6 PFDN4 PGBD2 PGM3 PHKG1 PI4KB PIGH
PIGS PIK3CA PIK3R1 PKN2 POLQ POLR1G PPFIA4 PPM1D PPME1 PPP1R14B PPP2R2A PPP6R3 PRAMEF17 PRAMEF5 PRKAR2A PROCA1 PRODH PRODH2 PRP4K PRR15L PRRC2C PSAT1 PSD4 PSPC1 PTAR1
PTDSS1 PTMA PTOV1 PTP4A2 PXN PYCR1 QPCTL RAB10 RAB11FIP4 RAB18 RAB5C RABAC1 RAC3 RAD1 RANBP10 RB1CC1 RBM26 RBM34 RBM4 RELA RFK RHEB RIF1 RMI2 RPL26L1
RPP25L RPS10 RPUSD4 RRAGA RRAGC RSU1 RXRA SAMD4A SAP130 SCPEP1 SDF2L1 SDHAF1 SELENOW SET SETD5 SETX SGPP1 SHMT2 SLC12A4 SLC16A1 SLC1A5 SLC25A25 SLC25A28 SLC2A1 SLC31A1
SLC39A10 SLC3A2 SLC7A1 SMAGP SMARCA4 SMARCA5 SMG8 SMUG1 SNX17 SOCS3 SOS1 SOX10 SP2 SPTSSA SRD5A3 ST20 STEAP3 STK3 STT3B SUDS3 SYNCRIP SYT7 SYVN1 SZRD1 TAF12
TAF3 TAF4 TAX1BP1 TBC1D16 TBC1D29P TBL1XR1 TEAD4 TEFM TEPSIN TFAP4 TLCD1 TMEM127 TMEM97 TNS3 TP53BP2 TREML2 TRIM49C TRIP13 TRMT61A TRNAU1AP TSC2 TSSK4 TTF1 TUBD1 TWF1
UBE2C UBE2J2 UBE2O UBE2V2 UBE2Z UBIAD1 UCHL5 UFSP2 UGP2 UPF3A UQCC1 UQCC2 UQCC3 USE1 USH1G USP17L5 UTP6 UXS1 VCPIP1 VCPKMT VPS26A VPS37C VPS54 WDR48 WDR83OS
WHAMM WWTR1 XPR1 XYLT2 ZACN ZC3H10 ZC3H3 ZDHHC7 ZFP36L1 ZFR ZNF335 ZNF384 ZNF511 ZNF622 ZNF629 ZNF638 ZNF658 ZNF680 ZNF705A ZNHIT1

Gene set: OVTOKO
